Disease: Stiff-Person syndrome
Species: Danio rerio
Database: Alliance of Genome Resources disease annotations
Description: A movement disease that is of unknown etiology characterized by progressive rigidity.
Identifier: DOID:13366
Synonyms: congenital stiff-man syndrome; congenital stiff-person syndrome; familial startle disease; hereditary hyperekplexia; Moersch Woltmann Syndrome; SPS
Parent terms: is a hyperekplexia; is a syndrome; is a spinal cord disease; is a autoimmune disease of the nervous system; is a movement disease
Evidence codes: IEA electronic annotation

Associated genes (4):
- gad2 (glutamate decarboxylase 2): implicated via orthology, IEA based on Gad2 (Mmu)
- hsd17b4 (hydroxysteroid 17-beta dehydrogenase 4): implicated via orthology, IEA based on HSD17B4 (Hsa)
- trak1a (trafficking protein, kinesin binding 1a): implicated via orthology, IEA based on Trak1 (Mmu)
- trak1b (trafficking protein, kinesin binding 1b): implicated via orthology, IEA based on Trak1 (Mmu)
